Organism: Homo sapiens
Source: Harmonizome dataset GO Biological Process Annotations 2015
Set type: biological process

Genes (19):
- UBA52 (ubiquitin A-52 residue ribosomal protein fusion product 1)
- FURIN (furin, paired basic amino acid cleaving enzyme)
- UBC (ubiquitin C)
- UBB (ubiquitin B)
- VPS37A (VPS37A subunit of ESCRT-I)
- RAB1A (RAB1A, member RAS oncogene family)
- VPS28 (VPS28 subunit of ESCRT-I)
- PPIA (peptidylprolyl isomerase A)
- VPS37C (VPS37C subunit of ESCRT-I)
- RAB1B (RAB1B, member RAS oncogene family)
- RAB43 (RAB43, member RAS oncogene family)
- NMT2 (N-myristoyltransferase 2)
- TSG101 (tumor susceptibility 101)
- TBC1D20 (TBC1 domain family member 20)
- APOE (apolipoprotein E)
- RPS27A (ribosomal protein S27a)
- VPS37D (VPS37D subunit of ESCRT-I)
- VPS37B (VPS37B subunit of ESCRT-I)
- USP6NL (USP6 N-terminal like)

Gene list: virion assembly
A late phase of the viral life cycle during which all the components necessary for the formation of a mature virion collect at a particular site in the cell and the basic structure of the virus particle is formed. (Gene Ontology, GO_0019068)
Link: http://amigo.geneontology.org/amigo/term/GO:0019068
